# FOXM1

Organism: Homo sapiens
Source: Harmonizome dataset ChEA Transcription Factor Targets
Set type: transcription factor
Association: target gene-transcription factor associations from low-throughput or high-throughput transcription factor functional studies
Measurement: association by data aggregation

forkhead box M1. The protein encoded by this gene is a transcriptional activator involved in cell proliferation. The encoded protein is phosphorylated in M phase and regulates the expression of several cell cycle genes, such as cyclin B1 and cyclin D1. Several transcript variants encoding different isoforms have been found for this gene. [provided by RefSeq, Jul 2011] (NCBI Entrez Gene Database, 2305)

Genes (261):
STK11, TPX2, MXD3, STK17B, MAFK, IER5L, LOC727896, PDK2, MAFB, TTF2, WDPCP, TMPO, MIR301B, GAS2L3, SFPQ, RNFT2, SVIL, MIS18BP1, CPPED1, UBXN11, LMNB1, TTK, CDC25B, GTSE1-DT, MKI67,
CKAP5, UBE2C, SPTB, JPT1, QSER1, PLA2G15, NFYB, CALM2, RFWD3, EIF2AK3, SEMA4B, H2AC11, KRAS, PI4K2A, WBP1, KLHDC4, CACUL1, AP1G1, MEDAG, TUBB4B, PTTG1, HYLS1, KIF11, MIR130A, MED27,
ENC1, CCP110, NEURL1B, TGIF1, RAB8A, KIF24, USP13, SPC25, CNOT1, ZNF542P, CDK1, CEP192, KIF18A, PCNT, TROAP, MIR1260B, RBBP5, NUP98, PTPRJ, FZR1, SUN2, CDC20, PHF19, CKAP2L, CCNG2,
KPNB1, KBTBD2, METTL15, SNHG10, SKA2, CFAP161, DYNLL1, ATF7IP, NUCKS1, DHRS7B, ECT2, ELMO1, SNTB1, ZNF529, RND1, UBE2S, LBR, PXDNL, MZT1, CENPF, KIF20A, RCCD1, SNX5, H2AZ1, GTF3C5,
LOC401177, ZBTB5, SPAG5, IP6K2, PGP, PIMREG, CDKN2D, SNIP1, CDK19, NEK2, BAALC, TMBIM6, KNSTRN, PPP1R10, NSUN5P2, NCAPD2, ASPM, WARS2, ZNF507, FAM53C, SGO1, AURKB, DTYMK, PIF1, HMGB2,
FKBP2, TACO1, KDM4A, UCP2, ARF6, PARPBP, NAV2, TUBB2A, PAK4, CCDC85C, AIMP2, CHEK2, CDCA8, KIF2C, FBXL20, ANP32E, FAM110A, WEE1, DLGAP5, H2AX, TUBA1C, FNBP4, COL22A1, LSM5, CFAP46,
ARHGAP11B, POLG, TOP2A, GPSM2, ATAD2, ZNF785, KIF20B, HSPA13, TXNIP, FLRT2, GRK6, DEPDC1B, RAP2A, PPM1B, LGALS1, CIT, ODF2, DEPDC1, PTMS, PTGR3, HP1BP3, TIPE1, ARHGAP24, TAF8, PIM1,
TSPYL2, SRSF5, EMC9, HMMR, KIF23, PLK1, COX8A, CEP55, ZNF19, OSER1, SACK1D, FBXO5, MIDEAS, FAM111A, DCLRE1C, IRX2-DT, PIM3, CNIH4, APOLD1, CKAP2, RACGAP1, STK17A, ASXL1, TMEM129, SNORA50C,
SF3B3, SCLT1, SETD6, LMNB2, ESPL1, TAF5, ZMYND8, CCNF, NCAPH, METTL13, NLGN1, HNRNPA2B1, KPNA2, DYNLL2, H1-10, LGALS3, SMAD6, ARHGAP11A, DNAJB14, DZIP3, CCNB2, INCENP, ASPH, PRC1, EIF3B,
GBA1, SS18, NUSAP1, ARL4A, CENPA, RNF26, KIFC1, BTN2A1, SMAD3, CDKN3, CCNA2, MAD2L1BP, TNK2, HJURP, USP19, MIR3610, KIF18B, CCNB1, CDCA2, UBALD2, PKD1, MIR198, MTCL2, TATDN1, MTMR14,
REEP4, AURKA, ZNF165, RHOQ, BRIP1, KIF14, ARL6IP1, GNA12, RRM2, TRIM59, NUF2

Link: http://www.ncbi.nlm.nih.gov/gene/2305
